Organism: Mus musculus
Source: Alliance of Genome Resources curated wild-type expression
Aspect: anatomical structure

Genes expressed here (7):
- Bmp4 (bone morphogenetic protein 4): (TS18, knock-in reporter) PMID:17382312; (TS17, knock-in reporter) PMID:17382312; 2 more
- Foxg1 (forkhead box G1): (TS19, RNA in situ) PMID:22087235; (TS17, RNA in situ) PMID:22087235
- Foxn1 (forkhead box N1): (TS19, RNA in situ) PMID:22087235
- Gata3 (GATA binding protein 3): (TS17, RNA in situ) PMID:22087235
- Isl1 (ISL1 transcription factor, LIM/homeodomain): (TS19, RNA in situ) PMID:22087235; (TS17, RNA in situ) PMID:22087235
- Nkx2-5 (NK2 homeobox 5): (TS17, RNA in situ) PMID:22087235
- Nkx2-6 (NK2 homeobox 6): (TS17, RNA in situ) PMID:22087235

Structure: 3rd branchial pouch ventral endoderm
Identifier: EMAPA:16759
Parent terms: part of 3rd branchial pouch endoderm
